transmembrane monodehydroascorbate reductase activity
Xenopus tropicalis, Gene Ontology annotations

Oxidation of monodehydroascorbate outside of a membrane coupled to the reduction of L-ascorbate to monodehydro-L-ascorbate radical on the inner side of a membrane. Electrons get transferred across the membrane during the reaction.

Identifier: GO:0140575
Parent terms: is a oxidoreductase activity
Aspect: molecular function
Evidence codes: IBA biological aspect of ancestor; IEA electronic annotation; ISS sequence or structural similarity

Genes annotated directly (3):
- cyb561 (cytochrome b561): enables, IBA
- cyb561d2 (cytochrome b561 family member D2): enables, IBA
- cybrd1 (cytochrome b reductase 1): enables, ISS; IEA
